Gene list: Glucocorticoid resistance
Species: Homo sapiens
Database: Enrichr library Rare Diseases AutoRIF Gene Lists
Set type: genes associated with a disease
Resource: https://amp.pharm.mssm.edu/geneshot/

Genes (100):
- DST (dystonin)
- FGG (fibrinogen gamma chain)
- GLCCI1 (glucocorticoid induced 1)
- MTOR (mechanistic target of rapamycin kinase)
- INS (insulin)
- FOXO3 (forkhead box O3)
- TAT (tyrosine aminotransferase)
- MYC (MYC proto-oncogene, bHLH transcription factor)
- CDKN1C (cyclin dependent kinase inhibitor 1C)
- IL6 (interleukin 6)
- DUSP1 (dual specificity phosphatase 1)
- NR3C1 (nuclear receptor subfamily 3 group C member 1)
- JAK2 (Janus kinase 2)
- TBL1XR1 (TBL1X/Y related 1)
- NLRP3 (NLR family pyrin domain containing 3)
- BIRC5 (baculoviral IAP repeat containing 5)
- TLR4 (toll like receptor 4)
- IL1B (interleukin 1 beta)
- CD19 (CD19 molecule)
- CYP11B1 (cytochrome P450 family 11 subfamily B member 1)
- BDNF (brain derived neurotrophic factor)
- CYP3A7 (cytochrome P450 family 3 subfamily A member 7)
- CYP3A4 (cytochrome P450 family 3 subfamily A member 4)
- IL2 (interleukin 2)
- ABCB1 (ATP binding cassette subfamily B member 1)
- TXNIP (thioredoxin interacting protein)
- CASP3 (caspase 3)
- PRL (prolactin)
- AKT1 (AKT serine/threonine kinase 1)
- CXCL8 (C-X-C motif chemokine ligand 8)
- PAX5 (paired box 5)
- MMP9 (matrix metallopeptidase 9)
- FGR (FGR proto-oncogene, Src family tyrosine kinase)
- NCOA2 (nuclear receptor coactivator 2)
- RELA (RELA proto-oncogene, NF-kB subunit)
- CASP1 (caspase 1)
- CYP17A1 (cytochrome P450 family 17 subfamily A member 1)
- FOS (Fos proto-oncogene, AP-1 transcription factor subunit)
- MSC (musculin)
- STAT1 (signal transducer and activator of transcription 1)
- TG (thyroglobulin)
- HSD11B2 (hydroxysteroid 11-beta dehydrogenase 2)
- TP53 (tumor protein p53)
- CD44 (CD44 molecule (IN blood group))
- LCK (LCK proto-oncogene, Src family tyrosine kinase)
- ICAM1 (intercellular adhesion molecule 1)
- CYP3A5 (cytochrome P450 family 3 subfamily A member 5)
- ALK (ALK receptor tyrosine kinase)
- GAN (gigaxonin)
- CD38 (CD38 molecule)
- IL10 (interleukin 10)
- MIF (macrophage migration inhibitory factor)
- TNF (tumor necrosis factor)
- CDKN1B (cyclin dependent kinase inhibitor 1B)
- JAK1 (Janus kinase 1)
- BAX (BCL2 associated X, apoptosis regulator)
- STAM (signal transducing adaptor molecule)
- PI3 (peptidase inhibitor 3)
- CCL2 (C-C motif chemokine ligand 2)
- FKBP4 (FKBP prolyl isomerase 4)
- CD58 (CD58 molecule)
- CD14 (CD14 molecule)
- AVP (arginine vasopressin)
- BCL2L11 (BCL2 like 11)
- NFKB1 (nuclear factor kappa B subunit 1)
- C7 (complement C7)
- BCL2L1 (BCL2 like 1)
- CD4 (CD4 molecule)
- RGS2 (regulator of G protein signaling 2)
- HP (haptoglobin)
- ADRB2 (adrenoceptor beta 2)
- GRIP1 (glutamate receptor interacting protein 1)
- PTEN (phosphatase and tensin homolog)
- POMC (proopiomelanocortin)
- CD28 (CD28 molecule)
- GRP (gastrin releasing peptide)
- RHO (rhodopsin)
- TSC22D3 (TSC22 domain family member 3)
- NRL (neural retina leucine zipper)
- SRC (SRC proto-oncogene, non-receptor tyrosine kinase)
- CXCL10 (C-X-C motif chemokine ligand 10)
- STAT3 (signal transducer and activator of transcription 3)
- VCP (valosin containing protein)
- IKZF1 (IKAROS family zinc finger 1)
- BECN1 (beclin 1)
- CSF3R (colony stimulating factor 3 receptor)
- IKBKB (inhibitor of nuclear factor kappa B kinase subunit beta)
- ARID1A (AT-rich interaction domain 1A)
- MCL1 (MCL1 apoptosis regulator, BCL2 family member)
- PGR (progesterone receptor)
- SMARCA4 (SWI/SNF related BAF chromatin remodeling complex subunit ATPase 4)
- FKBP5 (FKBP prolyl isomerase 5)
- CRH (corticotropin releasing hormone)
- IL17C (interleukin 17C)
- NOTCH1 (notch receptor 1)
- HDAC2 (histone deacetylase 2)
- GAPDH (glyceraldehyde-3-phosphate dehydrogenase)
- RUNX1 (RUNX family transcription factor 1)
- IL4 (interleukin 4)
- NFKBIA (NFKB inhibitor alpha)
